dsRNA transport (GO:0033227)
Homo sapiens, miEAA, GO Annotations indirect mature

microRNAs (13):
hsa-miR-124-3p hsa-miR-1343-5p hsa-miR-182-5p hsa-miR-214-3p hsa-miR-3127-3p hsa-miR-320a-3p hsa-miR-4640-3p hsa-miR-484 hsa-miR-485-5p hsa-miR-506-3p hsa-miR-6756-3p hsa-miR-6809-5p hsa-miR-939-5p
